IL2 signaling events mediated by PI3K
Mus musculus, NCI-Nature Pathway Interaction Database, Enrichment Map gene sets

Note: members projected from human orthologs

Genes (32):
Akt1 Bcl2 Bcl2l1 E2f1 Eif3a Foxo3 Gab2 Grb2 Hsp90aa1 Il2 Il2ra Il2rb Il2rg Jak1 Jak3 Lck Mtor Myb Myc Nfkb1 Pik3ca Pik3r1 Prkcz Ptpn11 Rac1
Rela Sgms1 Shc1 Smpd1 Sos1 Tert Ugcg
